Leukemia, Lymphoblastic, Acute, T-Cell
Homo sapiens, miEAA, HMDD precursor

microRNAs (8):
- hsa-let-7a-5p
- hsa-mir-145
- hsa-mir-146b
- hsa-mir-204
- hsa-mir-20a
- hsa-mir-223
- hsa-mir-25
- hsa-mir-429
